GO term: intracellular cyclic nucleotide activated cation channel complex
Species: Gallus gallus
Database: Gene Ontology annotations
Description: A protein complex that forms a transmembrane channel through which cations ions may pass in response to an intracellular cyclic nucleotide binding to the channel complex or one of its constituent parts.
Identifier: GO:0017071
Parent terms: is a cation channel complex
Aspect: cellular component
Evidence codes: IBA biological aspect of ancestor; IEA electronic annotation

Genes annotated directly (1):
- A0A8V0Y8D1: part of, IBA; IEA

Genes annotated directly: part of, IBA (5):
- CNGA2 (cyclic nucleotide gated channel subunit alpha 2)
- CNGA1 (cyclic nucleotide gated channel subunit alpha 1)
- CNGA4 (cyclic nucleotide gated channel alpha 4)
- CNGA3 (cyclic nucleotide gated channel alpha 3)
- A0A8V0ZJZ3
